Transcription factor: Zfp236 (zinc finger protein 236)
Species: Mus musculus
Database: DoRothEA, low-confidence levels D and E
Confidence scale: A (highest, curated) to E (lowest, predicted from motifs or co-expression)

Confidence E, positive mode of regulation (348):
Aasdh, Abcc10, Acad10, Acad12, Adnp, Ago1, Akap11, Akap9, Alms1, Anapc1, Anapc4, Anapc5, Angel1, Ankar, Ankfy1, Ankib1, Ankrd6, Apaf1, Arhgap19, Arhgap21, Arhgef11, Arid1b, Arl10, Atf7, Atf7ip,
Atm, Atp9b, Atxn1, Atxn2, Atxn7l1, AW554918, Baz2b, Bbs9, BC055324, Bicral, Bltp1, Bphl, Bptf, Brd10, C2cd3, C2cd5, Caprin2, Caps2, Carf, Casd1, Casp8ap2, Cbfa2t2, Cc2d2a, Ccdc14, Ccdc171,
Ccdc191, Ccdc88c, Cdk13, Cdk6, Cdkl5, Cep128, Cep192, Cep250, Cep290, Cep43, Cep78, Cep85l, Cep97, Cfap44, Chd6, Chic1, Clasp2, Clcn6, Cmtr1, Cmtr2, Cnnm3, Cog5, Cog7, Col27a1, Cplane1,
Crocc, Csrnp3, Cul7, Cul9, Cyb5rl, Dcaf17, Dennd1b, Depdc5, Det1, Dglucy, Dip2a, Dis3l2, Dmtf1, Dmtf1l, Dmxl2, Dnaaf9, Dnajc13, Dnmt3a, Dpy19l4, Dvl2, Dzank1, Dzip3, Ehmt2, Elp1, Ep400,
Epg5, Ercc3, Ercc6, Exoc2, Exoc7, Fam111a, Fam149b, Fan1, Fancl, Fbxl4, Fbxo11, Fbxw8, Fer, Fgd6, Fubp1, Galt, Ganc, Gatad1, Gbf1, Git2, Glcci1, Gli3, Golga1, Gpatch1, Gpatch8,
Gpbp1l1, Gpld1, Gsap, Gstcd, Heatr5b, Hectd4, Helz, Herc1, Hp1bp3, Hsdl1, Ice2, Ift172, Ift27, Ift80, Inpp4a, Inpp5e, Ints2, Ints3, Ints4, Intu, Invs, Kansl1, Kat6b, Kctd7, Kif3a,
Klf12, Kmt2a, Kmt2e, Llgl1, Lmln, Lonp2, Lrch3, Lrrc27, Lyrm7, Lyst, Magi1, Map3k1, Map3k4, Map4k2, Med12, Med23, Metap1d, Mga, Mical3, Mks1, Mlh3, Mllt10, Mms22l, Morc3, Morn1,
Mphosph9, Mre11a, Msh5, Mta3, Mtx3, Myo5a, Myo9a, N4bp2, Nab1, Nagk, Ncapd3, Nemp1, Nfat5, Nfyc, Nhlrc2, Nicn1, Nin, Nr2c2, Nrde2, Nsd3, Nsun3, Nudt6, Numa1, Nvl, Ophn1,
Orc4, Osgepl1, P2rx7, Pabir2, Paxip1, Pbx2, Pcnt, Pcnx2, Pcnx4, Peak1, Pex1, Pip4k2b, Pkn2, Plekha8, Pms1, Pogz, Poli, Polr3a, Ppip5k2, Ppm1k, Ppp1r21, Prdm10, Proser3, Pstk, Ptcd2,
Ptpn4, Rabl2, Rad18, Rad50, Ralgps1, Rasa1, Rasal2, Rbl1, Rbm12b1, Rbm12b2, Rbm19, Rbm26, Rbm41, Rbm4b, Rcbtb2, Rev1, Rfx7, Rictor, Rpgrip1l, Rttn, Rufy3, Sanbr, Sart3, Sass6, Scai,
Scn8a, Sema4f, Senp7, Setdb2, Shprh, Skic3, Slc10a7, Slc23a2, Slc25a30, Slc25a40, Slc60a2a, Slc60a2b, Slc60a2c, Slf2, Slx4, Slx4ip, Smarcad1, Snhg4, Spg11, Spice1, Stil, Stim2, Stk36, Stx17, Supt20,
Synrg, Taf1a, Tbc1d24, Tbc1d32, Tbc1d5, Tctn1, Tet2, Thada, Tnrc6b, Traf1, Trak1, Trmt13, Trp53bp1, Trrap, Tsc1, Tsc2, Ttc21b, Ttc3, Ttc5, Ttn, Tut4, Uba7, Ubn2, Unk, Usp24,
Usp40, Usp48, Vps13b, Vps13c, Vps41, Vps52, Vps8, Wdpcp, Wdr11, Wdr17, Wdr27, Xpnpep3, Xpo4, Xpo7, Yeats2, Ylpm1, Zbtb12, Zbtb25, Zbtb37, Zc2hc1a, Zc3h6, Zdhhc17, Zdhhc21, Zfp14, Zfp248,
Zfp280d, Zfp292, Zfp318, Zfp445, Zfp457, Zfp518a, Zfp532, Zfp592, Zfp595, Zfp605, Zfp618, Zfp738, Zfp78, Zfp827, Zfp839, Zfp953, Zfy1, Zfy2, Zfyve26, Zmat1, Zmym1, Zmym3, Zmym4
